microRNA set: UGUACAA
Species: Mus musculus
Database: miEAA, miRBase Seed family mature

microRNAs (1):
- mmu-let-7c-1-3p
